Set: cellular biogenic amine biosynthetic process (GO:0042401)
Species: Drosophila melanogaster
Database: FlyEnrichr library GO Biological Process GeneRIF Predicted zscore
Set type: genes predicted for the term from their co-expression with genes already linked to it

Genes (112):
- 2mit (2mit)
- 5-HT1A (5-hydroxytryptamine (serotonin) receptor 1A)
- 5-HT2B (5-hydroxytryptamine (serotonin) receptor 2B)
- Ace (Acetylcholine esterase)
- Actbeta (Activin-beta)
- Ae2 (Anion exchanger 2)
- Alk (Anaplastic lymphoma kinase)
- alphaSnap (alpha Soluble NSF attachment protein)
- Aplip1 (APPL-interacting protein 1)
- Appl (beta amyloid protein precursor-like)
- bchs (blue cheese)
- beat-Ia (beaten path Ia)
- Blimp-1 (Blimp-1)
- brp (bruchpilot)
- Cadps (Calcium-dependent secretion activator)
- CaMKII (Calcium/calmodulin-dependent protein kinase II)
- CASK (CASK)
- Cds (CDP-diacylglycerol synthase)
- cmpy (crimpy)
- Cow (Carrier of Wingless)
- cpo (couch potato)
- cpx (complexin)
- csw (corkscrew)
- Dap160 (Dynamin associated protein 160)
- Dh44-R1 (Diuretic hormone 44 receptor 1)
- dlg1 (discs large 1)
- dnc (dunce)
- Dop1R1 (Dopamine 1-like receptor 1)
- Dscam2 (Down syndrome cell adhesion molecule 2)
- eIF4EHP (eukaryotic translation initiation factor 4E homologous protein)
- Eip93F (Ecdysone-induced protein 93F)
- EndoA (Endophilin A)
- ey (eyeless)
- Fife (fife)
- FMRFaR (FMRFamide Receptor)
- fred (friend of echinoid)
- futsch (futsch)
- fwe (flower)
- Galphao (G protein alpha subunit o)
- Gfrl (Glial cell line-derived neurotrophic family receptor-like)
- Ggamma1 (G protein gamma subunit 1)
- Hr38 (Hormone receptor-like in 38)
- Hs3st-A (Heparan sulfate 3-O sulfotransferase-A)
- jeb (jelly belly)
- Khc-73 (Kinesin heavy chain 73)
- lap (like-AP180)
- Lar (Leukocyte-antigen-related-like)
- Lgr1 (Leucine-rich repeat-containing G protein-coupled receptor 1)
- Lrp4 (LDL receptor related protein 4)
- Mctp (Multiple C2 domain and transmembrane region protein)
- mei-P26 (meiotic P26)
- mGluR (metabotropic Glutamate Receptor)
- miple1 (midkine and pleiotrophin 1)
- Mob2 (Mob2)
- Nep1 (Neprilysin 1)
- Nep3 (Neprilysin 3)
- Nlg2 (Neuroligin 2)
- Nlg3 (Neuroligin 3)
- Nrx-1 (Neurexin 1)
- nSyb (neuronal Synaptobrevin)
- nwk (nervous wreck)
- Oamb (Octopamine receptor in mushroom bodies)
- Octalpha2R (alpha2-adrenergic-like octopamine receptor)
- pan (pangolin)
- Pde6 (Phosphodiesterase 6)
- Pdp1 (PAR-domain protein 1)
- pHCl-1 (pH-sensitive chloride channel 1)
- Pka-C1 (Protein kinase, cAMP-dependent, catalytic subunit 1)
- Plc21C (Phospholipase C at 21C)
- pre-mod(mdg4)-AD (pre-mod(mdg4)-AD)
- ps (pasilla)
- Pur-alpha (Purine-rich binding protein-alpha)
- qvr (quiver)
- Rab3 (Rab3)
- RabX4 (RabX4)
- Rbfox1 (RNA-binding Fox protein 1)
- Rbp (RIM-binding protein)
- rdgB (retinal degeneration B)
- rg (rugose)
- Rh7 (Rhodopsin 7)
- rut (rutabaga)
- Schip1 (Schwannomin interacting protein 1)
- sdt (stardust)
- Sema1a (Semaphorin 1a)
- sgg (shaggy)
- Sh (Shaker)
- shakB (shaking B)
- Shal (Shaker cognate l)
- shi (shibire)
- side (sidestep)
- Sik2 (Salt-inducible kinase 2)
- sky (skywalker)
- Snap25 (Synaptosomal-associated protein 25kDa)
- sNPF (short neuropeptide F precursor)
- sr (stripe)
- stmA (stambha A)
- Syn (Synapsin)
- Syt1 (Synaptotagmin 1)
- Syt4 (Synaptotagmin 4)
- Syx1A (Syntaxin 1A)
- tau (tau)
- Ten-a (Tenascin accessory)
- ths (thisbe)
- Tob (Transducer of ERBB2)
- tow (target of wingless)
- toy (twin of eyeless)
- tutl (turtle)
- TyrR (Tyramine receptor)
- unc-104 (uncoordinated-104)
- unc-13 (unc-13)
- unc79 (uncoordinated 79)
- wit (wishful thinking)
